integrated stress response signaling (GO:0140467)
Homo sapiens, miEAA, GO Annotations indirect mature

microRNAs (463):
hsa-let-7a-3p, hsa-let-7b-3p, hsa-let-7b-5p, hsa-let-7c-5p, hsa-let-7f-1-3p, hsa-miR-1-3p, hsa-miR-101-3p, hsa-miR-101-5p, hsa-miR-103a-2-5p, hsa-miR-106b-3p, hsa-miR-10a-5p, hsa-miR-10b-3p, hsa-miR-1207-3p, hsa-miR-1207-5p, hsa-miR-122-5p, hsa-miR-1226-3p, hsa-miR-1226-5p, hsa-miR-1228-3p, hsa-miR-122b-5p, hsa-miR-1234-3p, hsa-miR-124-3p, hsa-miR-1245a, hsa-miR-1252-5p, hsa-miR-125a-5p, hsa-miR-125b-5p,
hsa-miR-1262, hsa-miR-1263, hsa-miR-1275, hsa-miR-1276, hsa-miR-1277-5p, hsa-miR-1283, hsa-miR-1286, hsa-miR-1289, hsa-miR-1292-3p, hsa-miR-1293, hsa-miR-1296-5p, hsa-miR-1297, hsa-miR-1299, hsa-miR-1304-5p, hsa-miR-130a-3p, hsa-miR-132-5p, hsa-miR-1321, hsa-miR-135a-3p, hsa-miR-135a-5p, hsa-miR-135b-5p, hsa-miR-138-5p, hsa-miR-139-5p, hsa-miR-140-5p, hsa-miR-142-5p, hsa-miR-144-3p,
hsa-miR-146a-5p, hsa-miR-1470, hsa-miR-147a, hsa-miR-148a-3p, hsa-miR-148b-3p, hsa-miR-149-3p, hsa-miR-149-5p, hsa-miR-150-3p, hsa-miR-152-3p, hsa-miR-153-3p, hsa-miR-155-5p, hsa-miR-15a-5p, hsa-miR-15b-5p, hsa-miR-16-5p, hsa-miR-181a-5p, hsa-miR-181b-5p, hsa-miR-1825, hsa-miR-185-5p, hsa-miR-186-5p, hsa-miR-187-5p, hsa-miR-190a-3p, hsa-miR-191-5p, hsa-miR-1915-5p, hsa-miR-192-5p, hsa-miR-193a-5p,
hsa-miR-196b-5p, hsa-miR-199a-3p, hsa-miR-199a-5p, hsa-miR-199b-3p, hsa-miR-199b-5p, hsa-miR-19a-5p, hsa-miR-19b-1-5p, hsa-miR-19b-2-5p, hsa-miR-200a-5p, hsa-miR-200b-3p, hsa-miR-200b-5p, hsa-miR-200c-3p, hsa-miR-203a-3p, hsa-miR-203a-5p, hsa-miR-203b-5p, hsa-miR-205-3p, hsa-miR-21-5p, hsa-miR-210-3p, hsa-miR-211-5p, hsa-miR-2116-5p, hsa-miR-212-5p, hsa-miR-214-3p, hsa-miR-215-3p, hsa-miR-215-5p, hsa-miR-216b-5p,
hsa-miR-217-5p, hsa-miR-218-5p, hsa-miR-22-5p, hsa-miR-221-3p, hsa-miR-221-5p, hsa-miR-222-3p, hsa-miR-222-5p, hsa-miR-223-3p, hsa-miR-24-3p, hsa-miR-2467-3p, hsa-miR-2681-5p, hsa-miR-2682-3p, hsa-miR-26a-5p, hsa-miR-26b-5p, hsa-miR-27a-3p, hsa-miR-27b-3p, hsa-miR-2909, hsa-miR-296-3p, hsa-miR-299-5p, hsa-miR-29a-3p, hsa-miR-29b-1-5p, hsa-miR-29b-2-5p, hsa-miR-29b-3p, hsa-miR-29c-3p, hsa-miR-300,
hsa-miR-302c-5p, hsa-miR-3065-3p, hsa-miR-30a-5p, hsa-miR-3116, hsa-miR-3126-5p, hsa-miR-3129-5p, hsa-miR-3134, hsa-miR-3137, hsa-miR-3143, hsa-miR-3150b-3p, hsa-miR-3151-3p, hsa-miR-3151-5p, hsa-miR-3152-5p, hsa-miR-3158-3p, hsa-miR-3165, hsa-miR-3169, hsa-miR-3178, hsa-miR-3179, hsa-miR-3184-5p, hsa-miR-3190-3p, hsa-miR-3202, hsa-miR-323a-5p, hsa-miR-323b-3p, hsa-miR-335-3p, hsa-miR-335-5p,
hsa-miR-338-3p, hsa-miR-33a-5p, hsa-miR-33b-3p, hsa-miR-340-5p, hsa-miR-342-3p, hsa-miR-342-5p, hsa-miR-34a-5p, hsa-miR-34c-5p, hsa-miR-3606-3p, hsa-miR-361-5p, hsa-miR-3613-3p, hsa-miR-362-5p, hsa-miR-3621, hsa-miR-3622a-5p, hsa-miR-3622b-5p, hsa-miR-363-5p, hsa-miR-3650, hsa-miR-3661, hsa-miR-3668, hsa-miR-3671, hsa-miR-3688-5p, hsa-miR-3691-3p, hsa-miR-371a-5p, hsa-miR-371b-5p, hsa-miR-372-5p,
hsa-miR-373-5p, hsa-miR-374a-3p, hsa-miR-374a-5p, hsa-miR-374c-5p, hsa-miR-375-3p, hsa-miR-381-3p, hsa-miR-382-3p, hsa-miR-3911, hsa-miR-3924, hsa-miR-3936, hsa-miR-3942-3p, hsa-miR-3960, hsa-miR-410-3p, hsa-miR-421, hsa-miR-423-5p, hsa-miR-425-5p, hsa-miR-4254, hsa-miR-4255, hsa-miR-4266, hsa-miR-4271, hsa-miR-429, hsa-miR-4302, hsa-miR-4306, hsa-miR-4311, hsa-miR-4312,
hsa-miR-4328, hsa-miR-4418, hsa-miR-4423-3p, hsa-miR-4426, hsa-miR-4427, hsa-miR-4433a-3p, hsa-miR-4434, hsa-miR-4438, hsa-miR-4446-3p, hsa-miR-4447, hsa-miR-4455, hsa-miR-4460, hsa-miR-4465, hsa-miR-4472, hsa-miR-4476, hsa-miR-4477a, hsa-miR-4480, hsa-miR-4483, hsa-miR-4486, hsa-miR-449a, hsa-miR-449b-5p, hsa-miR-4510, hsa-miR-4515, hsa-miR-4516, hsa-miR-451b,
hsa-miR-4525, hsa-miR-4530, hsa-miR-4531, hsa-miR-4533, hsa-miR-4534, hsa-miR-455-3p, hsa-miR-4639-5p, hsa-miR-4640-3p, hsa-miR-4640-5p, hsa-miR-4644, hsa-miR-4645-3p, hsa-miR-4645-5p, hsa-miR-4647, hsa-miR-4651, hsa-miR-4662b, hsa-miR-4664-5p, hsa-miR-4665-5p, hsa-miR-4666a-3p, hsa-miR-4673, hsa-miR-4677-5p, hsa-miR-4688, hsa-miR-4693-3p, hsa-miR-4695-5p, hsa-miR-4698, hsa-miR-4701-3p,
hsa-miR-4709-5p, hsa-miR-4720-3p, hsa-miR-4722-5p, hsa-miR-4723-5p, hsa-miR-4724-5p, hsa-miR-4725-3p, hsa-miR-4726-5p, hsa-miR-4727-3p, hsa-miR-4728-5p, hsa-miR-4733-3p, hsa-miR-4736, hsa-miR-4738-3p, hsa-miR-4739, hsa-miR-4743-3p, hsa-miR-4743-5p, hsa-miR-4747-5p, hsa-miR-4751, hsa-miR-4756-5p, hsa-miR-4760-3p, hsa-miR-4763-3p, hsa-miR-4768-3p, hsa-miR-4779, hsa-miR-4783-5p, hsa-miR-4784, hsa-miR-4795-3p,
hsa-miR-4802-5p, hsa-miR-4804-3p, hsa-miR-486-3p, hsa-miR-490-3p, hsa-miR-490-5p, hsa-miR-491-5p, hsa-miR-492, hsa-miR-493-5p, hsa-miR-4999-3p, hsa-miR-499a-3p, hsa-miR-499b-3p, hsa-miR-5003-3p, hsa-miR-5008-3p, hsa-miR-500b-5p, hsa-miR-501-5p, hsa-miR-5010-5p, hsa-miR-5011-5p, hsa-miR-5087, hsa-miR-5088-5p, hsa-miR-5089-3p, hsa-miR-509-3-5p, hsa-miR-509-5p, hsa-miR-5100, hsa-miR-512-3p, hsa-miR-513a-3p,
hsa-miR-513a-5p, hsa-miR-513c-3p, hsa-miR-513c-5p, hsa-miR-514b-5p, hsa-miR-515-3p, hsa-miR-5192, hsa-miR-5196-5p, hsa-miR-519e-3p, hsa-miR-520a-5p, hsa-miR-525-5p, hsa-miR-543, hsa-miR-548aa, hsa-miR-548ao-5p, hsa-miR-548ap-3p, hsa-miR-548au-3p, hsa-miR-548ax, hsa-miR-548az-5p, hsa-miR-548e-5p, hsa-miR-548g-3p, hsa-miR-548l, hsa-miR-548n, hsa-miR-548p, hsa-miR-548t-3p, hsa-miR-548t-5p, hsa-miR-548v,
hsa-miR-550b-3p, hsa-miR-5581-3p, hsa-miR-5582-5p, hsa-miR-5585-5p, hsa-miR-5586-5p, hsa-miR-561-3p, hsa-miR-5692a, hsa-miR-5697, hsa-miR-5698, hsa-miR-5700, hsa-miR-5702, hsa-miR-5703, hsa-miR-574-5p, hsa-miR-606, hsa-miR-607, hsa-miR-6077, hsa-miR-608, hsa-miR-6083, hsa-miR-6124, hsa-miR-6127, hsa-miR-6128, hsa-miR-6129, hsa-miR-6130, hsa-miR-6133, hsa-miR-6134,
hsa-miR-616-3p, hsa-miR-616-5p, hsa-miR-618, hsa-miR-619-5p, hsa-miR-621, hsa-miR-625-5p, hsa-miR-627-5p, hsa-miR-631, hsa-miR-633, hsa-miR-644a, hsa-miR-6504-3p, hsa-miR-6508-3p, hsa-miR-651-3p, hsa-miR-6514-5p, hsa-miR-6516-5p, hsa-miR-652-3p, hsa-miR-655-3p, hsa-miR-659-3p, hsa-miR-663a, hsa-miR-6715b-3p, hsa-miR-6718-5p, hsa-miR-6720-3p, hsa-miR-6734-5p, hsa-miR-6736-5p, hsa-miR-6737-3p,
hsa-miR-6737-5p, hsa-miR-6739-5p, hsa-miR-6741-5p, hsa-miR-6742-5p, hsa-miR-6743-5p, hsa-miR-6745, hsa-miR-6747-5p, hsa-miR-6755-5p, hsa-miR-6756-5p, hsa-miR-6760-5p, hsa-miR-6766-5p, hsa-miR-6773-3p, hsa-miR-6780b-5p, hsa-miR-6781-3p, hsa-miR-6781-5p, hsa-miR-6785-5p, hsa-miR-6786-5p, hsa-miR-6796-5p, hsa-miR-6798-3p, hsa-miR-6804-5p, hsa-miR-6806-5p, hsa-miR-6807-3p, hsa-miR-6812-5p, hsa-miR-6814-3p, hsa-miR-6816-3p,
hsa-miR-6819-3p, hsa-miR-6819-5p, hsa-miR-6821-3p, hsa-miR-6825-5p, hsa-miR-6834-5p, hsa-miR-6836-3p, hsa-miR-6847-5p, hsa-miR-6854-3p, hsa-miR-6861-3p, hsa-miR-6867-5p, hsa-miR-6868-5p, hsa-miR-6870-5p, hsa-miR-6872-3p, hsa-miR-6872-5p, hsa-miR-6873-5p, hsa-miR-6875-5p, hsa-miR-6876-5p, hsa-miR-6877-3p, hsa-miR-6878-5p, hsa-miR-6883-5p, hsa-miR-6885-3p, hsa-miR-6886-5p, hsa-miR-6888-3p, hsa-miR-6888-5p, hsa-miR-7-5p,
hsa-miR-7106-5p, hsa-miR-7107-5p, hsa-miR-7109-5p, hsa-miR-7111-5p, hsa-miR-7150, hsa-miR-7151-3p, hsa-miR-7157-3p, hsa-miR-7159-5p, hsa-miR-744-5p, hsa-miR-765, hsa-miR-770-5p, hsa-miR-7845-5p, hsa-miR-8055, hsa-miR-8072, hsa-miR-8073, hsa-miR-8075, hsa-miR-8079, hsa-miR-8080, hsa-miR-8081, hsa-miR-8082, hsa-miR-8083, hsa-miR-8084, hsa-miR-873-5p, hsa-miR-875-3p, hsa-miR-876-3p,
hsa-miR-891a-3p, hsa-miR-92a-1-5p, hsa-miR-92a-2-5p, hsa-miR-92a-3p, hsa-miR-92b-3p, hsa-miR-93-3p, hsa-miR-93-5p, hsa-miR-936, hsa-miR-937-5p, hsa-miR-95-3p, hsa-miR-96-5p, hsa-miR-98-3p, hsa-miR-98-5p
